Organism: Homo sapiens
Source: Alliance of Genome Resources disease annotations
Evidence codes: IAGP association of genotype and phenotype

Associated genes (1):
- ZEB1 (zinc finger E-box binding homeobox 1): implicated, IAGP

Disease: posterior polymorphous corneal dystrophy 3
A posterior polymorphous corneal dystrophy that has material basis in heterozygous mutation in the ZEB1 gene on chromosome 10p11.22.
Identifier: DOID:0110857
Synonyms: PPCD3
Parent terms: is a monogenic disease; is a posterior polymorphous corneal dystrophy
